Organism: Homo sapiens
Source: miEAA, NPInter mature

microRNAs (11):
- hsa-miR-1197
- hsa-miR-1258
- hsa-miR-138-1-3p
- hsa-miR-138-2-3p
- hsa-miR-15b-5p
- hsa-miR-205-3p
- hsa-miR-335-3p
- hsa-miR-34c-3p
- hsa-miR-499a-3p
- hsa-miR-548c-3p
- hsa-miR-579-3p

microRNA set: PIK3C2B
